# Fanconi anemia complementation group R

Organism: Homo sapiens
Source: Rat Genome Database disease ontology annotations
Evidence codes: IAGP association of genotype and phenotype

A Fanconi anemia that has material basis in heterozygous mutation in the RAD51 gene on chromosome 15q15.

Genes annotated directly (1):
- RAD51 (RAD51 recombinase): IAGP from OMIM; IAGP from ClinVar PMID:25741868; IAGP from ClinVar PMID:26681308

Identifier: DOID:0111090
Synonyms: Fanconi anemia of complementation group R; FANCR
Parent terms: is a autosomal dominant disease; is a Fanconi anemia
